Schopf-Schulz-Passarge syndrome
Danio rerio, Alliance of Genome Resources disease annotations

An ectodermal dysplasia characterized by multiple eyelid apocrine hidrocystomas, palmoplantar keratoderma, hypotrichosis, hypodontia and nail dystrophy that has material basis in homozygous or compound heterozygous mutation in the WNT10A gene on chromosome 2q35.

Identifier: DOID:0111647
Synonyms: eccrine tumors-ectodermal dysplasia; eccrine tumors with ectodermal dysplasia; keratosis palmoplantaris-cystic eyelids-hypodontia-hypotrichosis syndrome; keratosis palmoplantaris with cystic eyelids, hypodontia, and hypotrichosis; palmoplantar hyperkeratosis-cystic eyelids-hypodontia-hypotrichosis syndrome; palmoplantar keratoderma-cystic eyelids-hypodontia-hypotrichosis syndrome
Parent terms: is a autosomal dominant disease; is a anodontia; is a ectodermal dysplasia; is a eyelid benign neoplasm; is a palmoplantar keratosis; is a hypotrichosis
Evidence codes: IEA electronic annotation

Associated genes (1):
- wnt10a (wingless-type MMTV integration site family, member 10a): implicated via orthology, IEA based on WNT10A (Hsa)
